GO term: NoRC complex
Species: Sus scrofa
Database: Gene Ontology annotations
Description: An ISWI complex that contains an ATPase subunit of the ISWI family (specifically SNF2H in mammals, which contain two ISWI homologs) and a Tip5 homolog. In mammals, NoRC is involved in regulation of transcription from RNAP I and RNA polymerase III promoters.
Identifier: GO:0090536
Parent terms: is a ISWI-type complex
Aspect: cellular component
Evidence codes: IEA electronic annotation

Genes annotated directly (1):
- SMARCA5 (SWI/SNF related, matrix associated, actin dependent regulator of chromatin, subfamily a, member 5): part of, IEA
